Organism: Homo sapiens
Source: DoRothEA, low-confidence levels D and E
Confidence scale: A (highest, curated) to E (lowest, predicted from motifs or co-expression)

Confidence E, positive mode of regulation (1401):
A3GALT2, AAAS, ABCA3, ABCA5, ABCB5, ABHD17A, ABLIM1, ABTB3, ACAP1, ACOT2, ACSS1, ACSS3, ACTR8, ACVR1, ADAM2, ADAMTS14, ADAMTS6, ADCY9, ADD1, ADGRG6, ADH5, ADI1, ADPGK, AFF1, AGBL4,
AGGF1, AGMO, AGO1, AGO4, AGPAT1, AGTR1, AGTR2, AHNAK, AHSP, AK9, AKAP1, ALG11, ALPK3, AMFR, AMIGO1, ANKHD1, ANKRD13D, ANKRD16, ANKRD17, ANKRD40, ANO3, ANO6, AOPEP, AOX1, AP2M1,
AP3B1, AP3M1, AP4E1, APBB2, APC, APLP2, APOBEC2, APOOL, APP, AQR, ARF5, ARHGAP11B, ARHGAP32, ARHGAP35, ARHGAP6, ARHGAP9, ARHGEF11, ARHGEF26, ARHGEF28, ARHGEF3, ARHGEF9, ARID1A, ARID1B, ARL2BP, ARL6IP4,
ARPC4, ARPP21, ARSB, ASAP2, ASB15, ASCC1, ASH1L, ASH2L, ASPHD2, ASXL2, ATAD3B, ATE1, ATF4, ATF6, ATOH1, ATP10B, ATP5F1A, ATP6V1B2, ATP9B, ATRN, ATRX, ATXN1, ATXN1L, ATXN7L3B, AUH,
AXDND1, AZI2, B3GALT4, B3GALT5, B3GLCT, BACE1, BAG5, BAZ1B, BBS7, BBS9, BBX, BCAN, BCAP29, BCL2L13, BCL7A, BCL7C, BCL9, BDNF, BDP1, BECN1, BEX4, BFSP1, BFSP2, BHMT2, BICRAL,
BIN3, BIRC6, BLTP2, BLTP3B, BMP2K, BMPR1A, BMPR1B, BMX, BOD1L1, BPTF, BRAP, BRD3, BRD7, BRF1, BRPF3, BRWD1, BTBD3, BTD, C12orf57, C14orf93, C1D, C1orf159, C1QTNF6, C1QTNF7, C21orf91,
C2orf72, C6orf89, C8orf82, C9orf78, CABYR, CACHD1, CACNA1C, CACNA2D3, CAD, CADPS, CALB1, CAMSAP1, CANX, CAPRIN1, CARTPT, CASK, CASP12, CASP8AP2, CBL, CBLL1, CCDC117, CCDC154, CCDC169, CCDC169-SOHLH2, CCDC190,
CCDC25, CCDC57, CCDC62, CCDC63, CCDC81, CCDC82, CCDC91, CCL25, CCL8, CCNA2, CCNB3, CCNY, CCSER2, CCT7, CD163L1, CD302, CD84, CDC42BPB, CDC5L, CDC73, CDH12, CDH8, CDHR4, CDK1, CDK12,
CDK19, CDK7, CDKAL1, CDKL1, CDKL3, CDKN2AIP, CDYL, CEBPA, CEBPZ, CELF2, CENPBD1P, CEP104, CEP131, CEP170, CEP295, CEP350, CEP76, CEP89, CEP95, CERS2, CERS6, CES1, CETN1, CFAP44, CFAP61,
CFAP91, CFAP97, CHAMP1, CHD2, CHD6, CHD8, CHD9, CHMP2B, CHMP3, CHURC1, CIAPIN1, CKAP5, CLASP1, CLASP2, CLCN4, CLDN12, CLDN15, CLDN16, CLEC7A, CLIP4, CLOCK, CLPB, CLTC, CLTCL1, CLUL1,
CNDP2, CNOT1, CNOT7, COA4, COG3, COL14A1, COMP, CORO2B, COX6C, COXFA4L2, CPEB1, CPLX3, CPNE1, CPNE3, CREBBP, CREBL2, CRHBP, CRISPLD1, CRK, CRKL, CRYBG2, CRYBG3, CSDE1, CSMD1, CSNK1A1,
CSNK2B, CSRNP1, CSTF2T, CTCF, CTNNBL1, CTSD, CUL1, CUL2, CUL3, CWC25, CXCR5, CYB561D1, CYBB, CYP26B1, CYP2B6, CYP2C18, CYP2C19, CYRIB, DAAM2, DAG1, DAZAP2, DBT, DCAF1, DCAF10, DCAF7,
DCLK1, DCLRE1A, DCTN1, DDB1, DDX55, DDX6, DENND4C, DGAT2L6, DHRS2, DHRS4L2, DHTKD1, DHX8, DIAPH3, DIP2C, DIS3L, DKC1, DLAT, DLG3, DLGAP2, DMGDH, DMXL1, DNAH12, DNAJA4, DNAJB9, DNAJC10,
DNAJC13, DNAJC14, DNAJC21, DNMT3B, DOCK1, DOCK4, DOCK9, DPP8, DPPA2, DSE, DST, DSTYK, DTNA, DUS4L, DYNC1H1, DYNC1I2, DYNC1LI2, DYNLL2, DYRK1A, EBAG9, EBLN2, EBP, ECPAS, EFCAB14, EFL1,
EFR3A, EIF2AK4, EIF3A, EIF3L, EIF4EBP2, EIF4G2, EIF4G3, ELMO1, ELP4, EMC3, EML5, ENAH, ENGASE, ENOX2, ENTHD1, EP300, EPB41, EPB41L2, EPB41L3, EPHB2, EPRS1, EPYC, ERC1, ERCC4, ERCC5,
EREG, ERP44, ESRP1, ESRRB, ESRRG, ETNK2, EVI2A, EVX1, EXOC4, EXT2, F8, FAM120A, FAM131B, FAM13B, FAM168A, FAM168B, FAM20B, FAM234B, FAM8A1, FAN1, FAT2, FBH1, FBXL17, FBXL3, FBXL5,
FBXO11, FCF1, FCHO2, FER1L6, FES, FGFBP2, FGL1, FHL1, FIRRM, FLNB, FMNL1, FN1, FOXN3, FOXP1, FOXP2, FREM2, FRY, FTO, FYN, G3BP2, GABPB2, GABRR2, GALNT2, GANAB, GCC1,
GCNT1, GDE1, GDI2, GEM, GHITM, GIGYF2, GIT2, GJC1, GKAP1, GLG1, GLYATL2, GNE, GNL3L, GNPTAB, GNS, GOLGA6A, GOLGA6B, GOLGA6C, GOLGA6D, GOLGA6L10, GOLGA6L4, GOLGA6L9, GOLGA8H, GOLGA8J, GOLGA8M,
GOLGA8N, GOLGA8O, GOLGA8R, GP9, GPATCH8, GPC5, GPER1, GPN3, GPR119, GPR155, GPR34, GREB1, GRIK1, GRXCR1, GSK3B, GTF2I, GTF3C4, GUCY1A1, GUK1, H2AP, H3C14, HABP2, HACD3, HAS1, HAVCR1,
HBP1, HBS1L, HCN1, HDHD2, HECTD1, HERC1, HERC2, HERC3, HFM1, HIBADH, HIC1, HINT2, HIP1, HIPK1, HIVEP3, HMBOX1, HMG20A, HMGN4, HNRNPU, HNRNPUL1, HOXB3, HOXC8, HOXD12, HOXD3, HP1BP3,
HPS1, HRH1, HSD17B11, HSD17B4, HTATSF1, HTR3B, HUWE1, IARS2, ICE1, IDH3A, IDO1, IFIT3, IFT54, IFTAP, IGDCC3, IGF2R, IGFALS, IGHMBP2, IK, IKBIP, IL17A, IL22RA2, IL23R, IL6ST, INCENP,
INSL5, IPO11, IPO5, IPO7, IPO8, IQGAP1, IQGAP2, ISG15, ITGA7, ITGB4, IVD, JADE2, JAK1, JAM2, JCHAIN, JMJD1C, KANK1, KAT14, KAT6A, KAT6B, KAT7, KATNA1, KATNB1, KATNIP, KBTBD3,
KBTBD4, KCNIP4, KDM1B, KDM3B, KDM4A, KDM4B, KDM5A, KIAA0408, KIAA1143, KIAA1586, KIDINS220, KIF16B, KIF17, KIF1B, KIF2A, KIF3B, KIFAP3, KIFBP, KLF13, KLHDC10, KLHL11, KLHL20, KLHL27, KLHL3, KLHL7,
KMT2C, KNG1, KPNA3, KPNA4, KPNB1, KRTAP13-4, KRTAP19-2, KRTAP19-5, KRTAP19-8, KRTAP24-1, KRTAP29-1, KRTAP4-2, KRTAP4-7, KRTAP4-9, KTN1, LANCL1, LAPTM4A, LARP7, LCP1, LDAF1, LDB3, LDHAL6B, LEF1, LILRA1, LIN52,
LIPN, LMAN2L, LMBRD2, LMNB1, LMO2, LONP2, LPCAT3, LRBA, LRIF1, LRIG2, LRP2BP, LRRC18, LRRC2, LRRC30, LRRC38, LRRC52, LSM12, LSM14A, LTF, LZIC, M6PR, MAB21L3, MACF1, MAGEE1, MAGI3,
MALRD1, MAN1A1, MAN1A2, MAN2C1, MANEA, MAP3K2, MAP4K1, MAPK1, MARCHF8, MATN2, MBD3L3, MBD3L4, MBD3L5, MBIP, MBOAT1, MBTPS1, MBTPS2, MCF2, MCFD2, MCM8, MCMBP, MECOM, MED1, MED12L, MED23,
MEF2C, MEIS1, METTL13, METTL16, MFAP3, MGA, MIA3, MINDY3, MINPP1, MKLN1, MLH1, MLLT10, MMGT1, MMP10, MMP2, MMP20, MMP28, MMS22L, MOB2, MOG, MOGAT1, MOV10L1, MRFAP1L1, MRGPRX4, MRPL32,
MRPL50, MRPL55, MRPL9, MRPS14, MRTFB, MSH3, MT1M, MTA3, MTARC1, MTDH, MTF1, MTFP1, MTHFD1, MTM1, MTMR10, MTMR6, MTNAP1, MTOR, MTPAP, MVB12B, MX1, MXD3, MXI1, MYCBP2, MYH15,
MYO1A, MYO5B, MYO5C, MYO9A, MYORG, NAA30, NAA35, NAA60, NACA2, NANS, NAPB, NAT2, NAXD, NBAS, NBR1, NCAPD2, NCAPG2, NCKAP1, NCOA3, NCOA4, NCOA6, NCOR1, NDUFA11, NDUFAF7, NDUFB8,
NDUFC2, NDUFC2-KCTD14, NDUFS1, NDUFV1, NECTIN3, NEDD4L, NEK4, NEMF, NEO1, NF1, NFAT5, NFE2L1, NFIA, NFIC, NFKB1, NFX1, NGRN, NHERF4, NIPBL, NISCH, NKIRAS1, NLGN4X, NLGN4Y, NLRP11, NLRP4,
NLRP6, NME2, NNT, NOB1, NOMO2, NOS3, NOTCH2, NOX4, NQO2, NR2C1, NR3C1, NRG1, NRG3, NRXN1, NSD1, NSF, NT5C, NUBPL, NUDT16, NUDT21, NUP133, NUP210, NUP98, NUSAP1, NVL,
OCM, OPN3, OPRPN, OR1E1, OR1L6, OR2AG2, OR4C3, OR4C6, OR4D10, OR4D5, OR51V1, OR52H1, OR5AC2, OR5AU1, OR5K4, OR5M8, OR5M9, OR8D2, OR8U1, ORC4, OS9, OSBPL11, OSBPL9, OSER1, OXR1,
P4HA1, PACSIN2, PAFAH2, PAIP2, PAK2, PARP1, PARP14, PARP15, PARP4, PATJ, PAXBP1, PBRM1, PCBP1, PCDH9, PCDHA13, PCDHGA8, PCDHGA9, PCDHGB1, PCDHGB5, PCDHGB7, PCDHGC3, PCID2, PCMT1, PCSK6, PCYOX1,
PDE4D, PDE6H, PDE8A, PDS5A, PDS5B, PDZD8, PDZRN4, PEAK3, PEX12, PF4, PF4V1, PFDN1, PFKP, PHAX, PHF20, PHKA1, PHLDB1, PHLPP2, PI4KA, PIAS1, PICALM, PIEZO1, PIGA, PIGK, PIGL,
PIGM, PIGQ, PIGS, PIK3R1, PIK3R4, PINK1, PIP4K2C, PIR, PITPNB, PITPNC1, PJA2, PLA2G2E, PLAAT4, PLAC8, PLAC8L1, PLAGL1, PLCB1, PLEKHG5, PLEKHH1, PLEKHM3, PMEL, PMF1, PNPLA8, PNPO, POF1B,
POLA1, POLE, POLH, POLN, POLR2B, POLR2H, POLR3A, POLR3C, POMK, POP5, POU1F1, PPARA, PPARG, PPIC, PPM1A, PPP1R12A, PPP1R3D, PPP1R8, PPP2CB, PPRC1, PPT1, PRDM14, PRDM4, PRKAA2, PRKAR2A,
PRKCH, PRKCQ, PRKDC, PRL, PROCA1, PROCR, PRPF6, PRPF8, PRPSAP2, PRR11, PRRC2B, PRRC2C, PRRG3, PRUNE1, PSMC1, PSME3IP1, PSME4, PTDSS1, PTGIS, PTP4A1, PTPN11, PTPN12, PTPN13, PTPN14, PTPN3,
PTPN9, PTPRK, PUM1, PWP1, PWWP3B, PYROXD2, QNG1, QTGAL, R3HDM1, R3HDM2, RAB11FIP1, RAB23, RAB3GAP1, RAB5B, RAB7A, RAB8A, RABGAP1, RAD21, RAD23B, RAD50, RALBP1, RALGAPB, RALYL, RAMP1, RASGEF1C,
RASGRP1, RAVER1, RBAK-RBAKDN, RBBP5, RBBP6, RBM23, RBM33, RBMS3, RCAN1, RECQL, REV3L, RFC1, RGP1, RHCG, RILPL2, RIMOC1, RIMS2, RIN3, RLN1, RMND5A, RNASEH1, RNASEK, RNF111, RNF169, RNF20,
RNF38, RNF40, RNF41, RNLS, ROCK1, RP1, RPA1, RPA2, RPGRIP1, RPH3A, RPP25L, RPRD1B, RPRD2, RPS6KA1, RRM2, RSPH10B, RSPH3, RSRC1, RTBDN, RTF1, RTL6, RTL8C, RTN3, RWDD1, RXRG,
S100PBP, SAA4, SAMTOR, SAP130, SAP30L, SBNO1, SCAF8, SCGB1D1, SCGB1D2, SCGB1D4, SCML4, SCYL3, SDAD1, SEC14L2, SEC23A, SEC24C, SEC63, SEL1L, SELENOP, SEMA6A, SEMA6D, SEMA7A, SENP6, SERINC3, SERPINB12,
SERPINI2, SETD2, SETD3, SETD7, SETX, SF3A1, SFTPC, SGK3, SGMS1, SH2B3, SH2D4B, SH3BGRL3, SH3RF2, SH3TC2, SHANK1, SHOC2, SHROOM3, SIGIRR, SIN3A, SINHCAF, SKA1, SLAIN2, SLBP, SLC12A1, SLC16A2,
SLC17A2, SLC17A4, SLC18B1, SLC25A19, SLC25A26, SLC25A27, SLC26A8, SLC29A1, SLC2A14, SLC2A5, SLC2A6, SLC31A2, SLC35A5, SLC35B1, SLC35D4, SLC35E1, SLC38A2, SLC39A6, SLC4A8, SLC5A10, SLC6A12, SLC6A14, SLC71A2, SLC75A1, SLC7A6OS,
SLC8A1, SLC9A4, SLC9C2, SLCO1B3, SLCO1B7, SLCO2B1, SLFN14, SLX1B, SMAD1, SMAP1, SMARCA2, SMARCA5, SMARCAD1, SMARCC2, SMC1A, SMC2, SMC3, SMCHD1, SMCR8, SMG6, SMG8, SMIM8, SMTN, SMUG1, SNAP23,
SNAP29, SNAPC5, SNRNP200, SNRPN, SNTG1, SNX16, SNX18, SNX2, SNX29, SNX7, SOCS5, SON, SOS2, SP1, SP100, SP140L, SP6, SPATA2, SPATA7, SPC25, SPEN, SPHK1, SPINK13, SPINK8, SPOP,
SPRY2, SPTLC1, SRBD1, SRPK1, SRPK2, SRPX, SRRD, SSH1, SSH2, SSX2, SSX3, SSX5, SSX7, ST13, ST3GAL3, ST6GALNAC1, STAG1, STAG2, STAU1, STC2, STIL, STMN2, STON2, STRBP, STRC,
STT3A, STUM, STXBP3, SUCLG2, SUCNR1, SUN2, SUPT16H, SUPT20H, SUPT4H1, SVEP1, SYCP2L, SYNC, SYNRG, SYT16, TAB2, TADA2B, TADA3, TAF3, TAF4B, TAF6, TANGO6, TAOK3, TAS2R19, TAS2R20, TAS2R30,
TAS2R46, TASOR, TASOR2, TAX1BP1, TBC1D14, TBC1D30, TBC1D5, TBCCD1, TBX2, TCAF2, TCEA1, TCF12, TCF20, TCF4, TENT4B, TENT5B, TET3, TEX2, TF, TFB1M, TFF1, TFIP11, TGFBR2, TGFBRAP1, TGM4,
TGOLN2, TGS1, THAP9, THOC5, THRB, THTPA, TIMM44, TIPIN, TIRAP, TM9SF2, TMBIM6, TMED8, TMEM106B, TMEM117, TMEM134, TMEM182, TMEM184C, TMEM192, TMEM232, TMEM245, TMEM253, TMEM268, TMEM43, TMEM91, TMPPE,
TMTC1, TMX1, TNPO3, TNS3, TOB2, TOM1L1, TOP2B, TOPAZ1, TOPBP1, TOR1A, TOR1AIP1, TOX2, TPD52L3, TPM4, TPO, TPP2, TPR, TPST2, TRAK2, TRAPPC10, TRAPPC11, TRAPPC8, TRGC1, TRIM24, TRIM37,
TRIM4, TRIM44, TRIM66, TRIP11, TRIP12, TRMT61B, TRPM3, TRPM8, TRRAP, TSHZ1, TSNAXIP1, TSPAN1, TSPAN6, TTC39B, TTF1, TTI1, TTI2, TTLL3, TTN, TUBA8, TULP4, TXNL1, TXNRD1, TYRP1, UACA,
UBA6, UBAC1, UBASH3A, UBE3A, UBE3C, UBE4A, UBE4B, UBQLN2, UBR2, UBR3, UBR5, UBR7, UGGT1, UGT2A1, UPF2, UQCRC2, USF3, USH2A, USO1, USP1, USP25, USP27X, USP32, USP34, USP37,
USP39, USP45, USP7, USP8, USP9X, UTP14C, UTRN, VAV3, VEZF1, VGLL3, VHL, VIRMA, VKORC1L1, VOPP1, VPS13A, VPS13D, VPS26C, VPS35, VPS35L, VPS4B, VSTM4, VWA8, WAPL, WASF2, WASHC5,
WBP2NL, WDFY3, WDR11, WDR44, WDR47, WDR64, WDR7, WDR82, WEE2, WIPF2, WNK1, WRAP53, WWP1, XBP1, XKR9, XPO7, YLPM1, YME1L1, ZBED2, ZBED6, ZBTB11, ZBTB14, ZBTB2, ZBTB24, ZBTB48,
ZC3H13, ZC3H18, ZDHHC2, ZFAND4, ZFHX3, ZFP14, ZFP28, ZFP82, ZFP90, ZFP91, ZFR, ZFYVE9, ZHX3, ZMYND11, ZMYND8, ZNF106, ZNF148, ZNF2, ZNF219, ZNF239, ZNF273, ZNF320, ZNF322, ZNF366, ZNF37A,
ZNF384, ZNF397, ZNF398, ZNF407, ZNF432, ZNF496, ZNF518B, ZNF521, ZNF541, ZNF548, ZNF558, ZNF592, ZNF619, ZNF672, ZNF689, ZNF699, ZNF75A, ZNF770, ZNF813, ZNG1F, ZRANB1, ZSCAN1, ZSCAN12, ZSCAN18, ZXDA,
ZYG11B

Transcription factor: NFATC3 (nuclear factor of activated T cells 3)
